response to mineralocorticoid
Homo sapiens, Harmonizome dataset GO Biological Process Annotations 2023

Any process that results in a change in state or activity of a cell or an organism (in terms of movement, secretion, enzyme production, gene expression, etc.) as a result of a mineralocorticoid stimulus. Mineralocorticoids are hormonal C21 corticosteroids synthesized from cholesterol and characterized by their similarity to aldosterone. Mineralocorticoids act primarily on water and electrolyte balance. (Gene Ontology, GO_0051385)

Link: http://amigo.geneontology.org/amigo/term/GO_0051385
Set type: biological process
Association: gene-biological process associations from curated gene annotations
Measurement: association by literature curation

Genes (4):
- GPER1 (G protein-coupled estrogen receptor 1)
- CSN1S1 (casein alpha s1)
- HSD3B1 (hydroxy-delta-5-steroid dehydrogenase, 3 beta- and steroid delta-isomerase 1)
- HSD3B2 (hydroxy-delta-5-steroid dehydrogenase, 3 beta- and steroid delta-isomerase 2)
